GO term: glycine oxidase activity
Species: Pseudomonas aeruginosa PAO1
Database: Gene Ontology annotations
Description: Catalysis of the reactions: (1) glycine + H2O + O2 = glyoxylate + NH4+ + H2O2; (2) D-alanine + H2O + O2 = pyruvate + NH4+ + H2O2; (3) sarcosine + H2O + O2 = glyoxylate + methylamine + H2O2; (4) N-ethylglycine + H2O + O2 = glyoxylate + ethylamine + H2O2.
Identifier: GO:0043799
Synonyms: glycine:oxygen oxidoreductase (deaminating)
Parent terms: is a D-amino-acid oxidase activity
Aspect: molecular function
Evidence codes: IEA electronic annotation; ISS sequence or structural similarity

Genes annotated directly (1):
- PA4548 (D-amino acid oxidase): enables, IEA; ISS
